# ZBTB34 (zinc finger and BTB domain containing 34)

Organism: Homo sapiens
Source: ChEA3, ARCHS4 co-expression library
Content: the 300 genes whose expression follows the factor's most closely across public RNA-seq samples

Co-expressed genes (300):
MNDA MXD1 TLR8 ADGRE3 NCF2 SLC6A6 TNFRSF10C VNN2 WIPF1 NCOA4 CXCR2 LYN P2RY13 FPR2 GCA XPO6 RASSF2 ZDHHC18 MYO1F NADK SSH2 PTPRJ GLT1D1 ABTB1 FCGR3B
MCL1 PBX2 CTSS TLR4 CEACAM3 LRRK2 FRAT2 HCK R3HDM4 ARAP1 CXCR1 NFAM1 MTPN GMIP FGR PROK2 TLN1 SP1 LILRB3 ARRB2 IGF2R STK40 NLRC4 FRAT1 NBEAL2
TLR1 DOK3 VASP MAX ATG16L2 ADGRG3 FMNL1 PADI4 PLXNC1 SIRPB1 DENND3 CSF3R FPR1 CR1 IL17RA NIBAN1 SIRPB2 HCG27 SMAP2 RGS18 TLR6 EVI2B ALOX5 SEC14L1 CLEC12A
SPI1 DYSF CHST15 DAPP1 GRK2 RASGRP4 PRKCD SORL1 TUBB1 SIGLEC5 CXCR2P1 LILRA1 MEGF9 WAS JAML MMP25 ARHGAP30 PTAFR SLC45A4 FGL2 FAM157A PICALM TMEM154 SMCHD1 LRRC25
IL6R TXNIP CFP ADAM8 PLCB2 CYTH4 MAP3K3 SNN NAMPT AQP9 GRK6 H2AC6 ADGRE5 TECPR2 PPP1R18 GP1BA ZNF185 CLEC7A DOCK8 GRAP2 NCF4 NCF1B TMEM140 ICAM3 ADGRE1
LILRB2 DOCK2 MAPK14 ELF4 HRH2 STAT5B SMCR8 PTPN18 FERMT3 C5AR1 ITGB2 FYB1 PREX1 KCNE3 LCP1 TRANK1 HACD4 FFAR2 OGFRL1 MINDY1 PTGS1 GPSM3 SLC12A6 CCR3 TGFB1
CPPED1 MPEG1 TMEM164 FLI1 TREML1 RASSF3 LILRA2 ITGB3 NCF1 NCF1C ARHGAP45 TRIM25 CBL HK3 APAF1 NHSL2 ARHGAP27 KLF13 AQP10 DPEP2 ANO6 SKAP2 GNAI2 CAVIN2 MFAP3L
FCN1 CSF2RB BACH1 RIPOR2 PLEKHO2 LY6G6F RUFY1 PLBD1 ZBTB7B PLEKHO1 ITGAX SEMA4D RNF169 LIMS1 AKNA LILRA6 EFHD2 PRKAR2B UNC13D PYGL S100A9 ACRBP PILRA ADIPOR1 EPB41
PACSIN2 TLE3 SH3BGRL2 MBNL1 RAB37 FCGR3A RYBP SLFN14 CABP5 BRWD3 MSN PIK3CD ITGAM NUFIP2 APOBEC3A MMD TRIM58 WDR26 IQGAP1 EHBP1L1 AP5B1 F13A1 PTCRA FGD3 SIGLEC14
CCNY FAM78A ABCA7 ALOX12 SLC25A37 RASGRP2 PTBP3 GP9 CYBB ACTR2 SELP CLEC1B PIK3CG ADGRE2 KDM7A XK MGAM STAT6 THEMIS2 STK10 CMTM2 CORO1A DDX11L10 PHOSPHO1 DDX11L9
STXBP2 KIF2A PPBP TRIM60P10Y NMTRS-TGA3-1 IGHD1-1 IGHD1-14 IGHD1-20 IGHD1-26 IGHD1-7 IGHD1OR15-1A IGHD1OR15-1B IGHD2-21 IGHD4-11 IGHD4-17 IGHD4-23 IGHD4-4 IGHD4OR15-4A IGHD4OR15-4B IGHD5-12 IGHD5-18 IGHD5-24 IGHD5-5 IGHD5OR15-5A IGHD5OR15-5B
IGHD6-13 IGHD6-19 IGHD6-25 IGHD6-6 IGHD7-27 IGHVIII-22-2 TRBD1 TRDD1 TRDD2 TRDD3 DDX11L2 ELOCP4 KRTAP5-14P CMTM5 LGALS12 OSCAR IGHD3OR15-3A IGHD3OR15-3B CLEC4D DICER1 RBM38 CCDC88B MOB3A STX11 ELOCP13
